Disease: Congenital factor XIII deficiency
Species: Homo sapiens
Database: Orphanet rare diseases and associated genes
Description: A rare inherited bleeding disorder due to reduced coagulation factor XIII (FXIII) activity level and characterized by hemorrhagic diathesis, frequently associated with spontaneous abortions and defective wound healing. The disease may manifest at any age, but the most severe and life-threatening symptoms such as post-birth umbilical cord bleeding, cephalohematoma, and intracranial hemorrhage, manifest during the neonatal period.
Identifier: ORPHA:331
Parent terms: is a Rare hemorrhagic disorder due to a constitutional coagulation factors defect

Associated genes (2):
- F13A1 (coagulation factor XIII A chain): disease-causing germline mutation(s), PMID:21738029
- F13B (coagulation factor XIII B chain): disease-causing germline mutation(s), PMID:21738029
